Phenotype: abnormal erythrocyte osmotic lysis
Species: Mus musculus
Database: Mouse Genome Informatics, Mammalian Phenotype annotations of single-gene genotypes
Description: increase or decrease in the ability of erythrocytes to withstand changes in osmolarity
Identifier: MP:0003657
Synonyms: abnormal erythrocyte fragility; abnormal erythroid stress; abnormal RBC fragility; abnormal RBC stress; abnormal red blood cell fragility; abnormal red blood cell stress
Parent terms: is a hemolysis
Child terms with annotated genes: decreased erythrocyte osmotic fragility (11); increased erythrocyte osmotic fragility (18)

Genes whose perturbation gives this phenotype (4):
- Prkaa1 (protein kinase, AMP-activated, alpha 1 catalytic subunit): Prkaa1<tm1Sbj>/Prkaa1<tm1Sbj> PMID:19050047
- Nek1 (NIMA (never in mitosis gene a)-related expressed kinase 1): Nek1<kat>/Nek1<kat> PMID:10589692
- Sptb (spectrin beta, erythrocytic): Sptb<ja>/Sptb<ja> PMID:6763106
- Spta1 (spectrin alpha, erythrocytic 1): Spta1<sph>/Spta1<sph> PMID:6763106

Further genes annotated to more specific terms (27):
- Aqp9 (aquaporin 9)
- Nckap1l (NCK associated protein 1 like)
- Ank1 (ankyrin 1, erythroid)
- Lcat (lecithin cholesterol acyltransferase)
- Gpi1 (glucose-6-phosphate isomerase 1)
- Slc11a2 (solute carrier family 11 (proton-coupled divalent metal ion transporters), member 2)
- Cd24a (CD24a antigen)
- Fech (ferrochelatase)
- Klf1 (Kruppel-like transcription factor 1 (erythroid))
- Prkab1 (protein kinase, AMP-activated, beta 1 non-catalytic subunit)
- rol (resistance to osmotic lysis)
- Pfkm (phosphofructokinase, muscle)
- Slc4a1 (solute carrier family 4 (anion exchanger), member 1)
- Add2 (adducin 2)
- Kcnn4 (potassium intermediate/small conductance calcium-activated channel, subfamily N, member 4)
- Vps13a (vacuolar protein sorting 13A)
- Bnip3l (BCL2/adenovirus E1B interacting protein 3-like)
- Pklr (pyruvate kinase liver and red blood cell)
- Cd59a (CD59a antigen)
- Man2a1 (mannosidase 2, alpha 1)
- Atp4a (ATPase, H+/K+ exchanging, gastric, alpha polypeptide)
- Ampd3 (adenosine monophosphate deaminase 3)
- Abcg5 (ATP binding cassette subfamily G member 5)
- Ppp1r15a (protein phosphatase 1, regulatory subunit 15A)
- Exoc6 (exocyst complex component 6)
- Dmtn (dematin actin binding protein)
- Eif2ak1 (eukaryotic translation initiation factor 2 alpha kinase 1)
